abnormal contextual conditioning behavior
Mus musculus, Mouse Genome Informatics, Mammalian Phenotype annotations of single-gene genotypes

anomaly in the ability of an animal to learn and remember an association between an aversive experience (the unconditioned stimulus (US), usually a shock) and the neutral, unchanging environment (the conditioned stimulus (CS), or the environmental context in this case)

Identifier: MP:0001469
Synonyms: abnormal contextual conditioning behaviour; abnormal contextual fear conditioning; contextual conditioning anomalies; contextual fear conditioning abnormalities
Parent terms: is a abnormal temporal memory; is a abnormal associative learning
Child terms with annotated genes: enhanced contextual conditioning behavior (41); impaired contextual conditioning behavior (102)

Genes whose perturbation gives this phenotype (69):
- Npas2 (neuronal PAS domain protein 2): Npas2<tm1Slm>/Npas2<tm1Slm> PMID:10864874
- Amph (amphiphysin): Amph<tm1Pdc>/Amph<tm1Pdc> PMID:11879655
- Kctd16 (potassium channel tetramerisation domain containing 16): Kctd16<tm1.1Bet>/Kctd16<tm1.1Bet> PMID:27717812
- Rab19 (RAB19, member RAS oncogene family): Rab19<tm1b(EUCOMM)Hmgu>/Rab19<tm1b(EUCOMM)Hmgu>
- Eif2ak4 (eukaryotic translation initiation factor 2 alpha kinase 4): Eif2ak4<tm1.2Dron>/Eif2ak4<tm1.2Dron> PMID:16121183
- Mecp2 (methyl CpG binding protein 2): Mecp2<tm1Pplt>/Y PMID:16467389; Mecp2<tm1Bird>/Y PMID:18321864
- Ube3a (ubiquitin protein ligase E3A): Ube3a<tm1Alb>/Ube3a<+> PMID:9808466
- Creb1 (cAMP responsive element binding protein 1): Creb1<tm1Gsc>/Creb1<tm1Gsc> PMID:7923378
- Gsk3b (glycogen synthase kinase 3 beta): Gsk3b<tm1.1Atak>/Gsk3b<+> PMID:18958152
- Prkcg (protein kinase C, gamma): Prkcg<tm1Stl>/Prkcg<tm1Stl> PMID:8269510
- Gnai1 (G protein subunit alpha i1): Gnai1<tm1Drs>/Gnai1<tm1Drs> PMID:14715142
- Abi2 (abl interactor 2): Abi2<tm1Pen>/Abi2<tm1Pen> PMID:15572692; Abi2<tm1Pen>/Abi2<+> PMID:15572692
- Btg1 (BTG anti-proliferation factor 1): Btg1<tm1Ftir>/Btg1<tm1Ftir> PMID:22969701
- Pcdha: Pcdha<tm4Tyag>/Pcdha<tm4Tyag> PMID:18973563; Pcdha<tm5Tyag>/Pcdha<tm5Tyag> PMID:18973563
- Cebpd (CCAAT/enhancer binding protein delta): Cebpd<tm1Pfj>/Cebpd<tm1Pfj> PMID:9724803
- Lhx8 (LIM homeobox protein 8): Lhx8<tm1Vpa>/Lhx8<tm1Vpa> PMID:15978004
- Ctnnd2 (catenin delta 2): Ctnnd2<tm1Lxin>/Ctnnd2<tm1Lxin> PMID:15380068
- Tmprss2 (transmembrane protease, serine 2): Tmprss2<tm2b(EUCOMM)Hmgu>/Tmprss2<tm2b(EUCOMM)Hmgu>
- Dlg4 (discs large MAGUK scaffold protein 4): Dlg4<tm1.1Tdoi>/Dlg4<tm1.1Tdoi> PMID:23268962
- Rps6ka3 (ribosomal protein S6 kinase A3): Rps6ka3<tm1.1Kry>/Rps6ka3<tm1.1Kry> PMID:23742761
- Vdac3 (voltage-dependent anion channel 3): Vdac3<tm1Wjc>/Vdac3<tm1Wjc> PMID:11907043
- Fzr1 (fizzy and cell division cycle 20 related 1): Fzr1<Gt(RRJ067)Byg>/Fzr1<+> PMID:19160489
- Grm5 (glutamate receptor, metabotropic 5): Grm5<tm1Rod>/Grm5<tm1Rod> PMID:9185557; Grm5<tm1.2Jixu>/Grm5<tm1.2Jixu> PMID:19321764
- Ptprz1 (protein tyrosine phosphatase receptor type Z, polypeptide 1): Ptprz1<tm1Mno>/Ptprz1<tm1Mno> PMID:16513268
- Del(16Dgcr2-Hira)3Aam: Del(16Dgcr2-Hira)3Aam/+ PMID:18469815
- Thra (thyroid hormone receptor alpha): Thra<tm1b(EUCOMM)Wtsi>/Thra<+>
- Ryr3 (ryanodine receptor 3): Ryr3<tm1Tno>/Ryr3<tm1Tno> PMID:10719224; Ryr3<tm1Tno>/Ryr3<+> PMID:10719224
- Il2ra (interleukin 2 receptor, alpha chain): Il2ra<tm1b(EUCOMM)Wtsi>/Il2ra<tm1b(EUCOMM)Wtsi>
- Aak1 (AP2 associated kinase 1): Aak1<tm1b(EUCOMM)Hmgu>/Aak1<tm1b(EUCOMM)Hmgu>
- Grm7 (glutamate receptor, metabotropic 7): Grm7<tm1Nak>/Grm7<tm1Nak> PMID:9920659
- Tmod2 (tropomodulin 2): Tmod2<tm1Hzo>/Tmod2<tm1Hzo> PMID:12799133
- Crem (cAMP responsive element modulator): Crem<tm1.1Endo>/Crem<tm1.1Endo> PMID:18562617
- Slc6a1 (solute carrier family 6 (neurotransmitter transporter, GABA), member 1): Slc6a1<tm1Mlit>/Slc6a1<+> PMID:16683252
- Plat (plasminogen activator, tissue): Plat<tm1Mlg>/Plat<tm1Mlg> PMID:10762331
- Gabra5 (gamma-aminobutyric acid type A receptor subunit alpha 5): Gabra5<tm1Twr>/Gabra5<tm1Twr> PMID:16597725
- Nrgn (neurogranin): Nrgn<tm1Kph>/Nrgn<+> PMID:11016969
- Epha6 (Eph receptor A6): Epha6<tm1Lex>/Epha6<tm1Lex> PMID:18450376
- Psen1 (presenilin 1): Psen1<tm1Mpm>/Psen1<tm1Pcw> PMID:15207348
- Map2 (microtubule-associated protein 2): Map2<tm1Zhku>/Map2<tm1Zhku> PMID:12763072
- Grm1 (glutamate receptor, metabotropic 1): Grm1<tm1Stl>/Grm1<tm1Stl> PMID:7954802
- Camkk1 (calcium/calmodulin-dependent protein kinase kinase 1, alpha): Camkk1<tm1Tch>/Camkk1<tm1Tch> PMID:17015467
- Fez1 (fasciculation and elongation protein zeta 1): Fez1<tm1Kei>/Fez1<tm1Kei> PMID:18647754
- Kcnn2 (potassium intermediate/small conductance calcium-activated channel, subfamily N, member 2): Kcnn2<tm2Jpad>/Kcnn2<+> PMID:16467533
- Prex1 (phosphatidylinositol-3,4,5-trisphosphate-dependent Rac exchange factor 1): Prex1<tm1Hcew>/Prex1<tm1Hcew> PMID:26621702
- Camk2a (calcium/calmodulin-dependent protein kinase II alpha): Camk2a<tm3Sva>/Camk2a<tm3Sva> PMID:12408851; Camk2a<tm4Sva>/Camk2a<tm4Sva> PMID:12408851; Camk2a<tm5Sva>/Camk2a<tm5Sva> PMID:12408851; 1 more
- Bdnf (brain derived neurotrophic factor): Bdnf<tm1Flee>/Bdnf<tm1Flee> PMID:17023662; Bdnf<tm1Flee>/Bdnf<+> PMID:17023662
- St8sia2 (ST8 alpha-N-acetyl-neuraminide alpha-2,8-sialyltransferase 2): St8sia2<tm1Jxm>/St8sia2<tm1Jxm> PMID:15140899
- Lrp8 (low density lipoprotein receptor-related protein 8, apolipoprotein e receptor): Lrp8<tm1Her>/Lrp8<tm1Her> PMID:10380922; Lrp8<tm3Her>/Lrp8<tm3Her> PMID:16102539; Lrp8<tm4Her>/Lrp8<tm4Her> PMID:16481437
- Adcyap1r1 (adenylate cyclase activating polypeptide 1 receptor 1): Adcyap1r1<tm1.1Gsc>/Adcyap1r1<tm1.1Gsc> PMID:11466423
- Vgf (VGF nerve growth factor inducible): Vgf<tm1Srjs>/Vgf<tm1Srjs> PMID:18815270; Vgf<tm1Srjs>/Vgf<+> PMID:18815270
- Arc (activity regulated cytoskeletal-associated protein): Arc<tm1.1Kuhl>/Arc<tm1.1Kuhl> PMID:17088210
- Grik2 (glutamate receptor, ionotropic, kainate 2 (beta 2)): Grik2<tm1Sfh>/Grik2<tm1Sfh> PMID:15673679
- Clip2 (CAP-GLY domain containing linker protein 2): Clip2<tm1.1Gal>/Clip2<tm1.1Gal> PMID:12195424; Clip2<tm1.1Gal>/Clip2<+> PMID:12195424
- Ppp4c (protein phosphatase 4, catalytic subunit): Ppp4c<em1(IMPC)Ics>/Ppp4c<+>
- Ptchd1 (patched domain containing 1): Ptchd1<tm1b(KOMP)IcsOrl>/Ptchd1<tm1b(KOMP)IcsOrl>
- Vldlr (very low density lipoprotein receptor): Vldlr<tm1Her>/Vldlr<tm1Her> PMID:12167620
- Drd1 (dopamine receptor D1): Drd1<tm1Jcd>/Drd1<tm1Jcd> PMID:11172752; Drd1<tm1Jcd>/Drd1<+> PMID:11172752
- Prkcb (protein kinase C, beta): Prkcb<tm1Tara>/Prkcb<tm1Tara> PMID:10934237
- Mapt (microtubule-associated protein tau): Mapt<tm1(Mecp2)Jae>/Mapt<tm1(Mecp2)Jae> PMID:22378884
- Rai1 (retinoic acid induced 1): Rai1<tm1Jrl>/Rai1<tm1Jrl> PMID:17517686
- Gabrd (gamma-aminobutyric acid (GABA) A receptor, subunit delta): Gabrd<tm1Geh>/Gabrd<tm1Geh> PMID:15897254
- Atad2b (ATPase family, AAA domain containing 2B): Atad2b<tm1b(EUCOMM)Hmgu>/Atad2b<tm1b(EUCOMM)Hmgu>
- Mapk1 (mitogen-activated protein kinase 1): Mapk1<tm1Kuta>/Mapk1<tm1Kuta> PMID:17913910
- Syt4 (synaptotagmin IV): Syt4<tm1Hahe>/Syt4<tm1Hahe> PMID:10792055
- Nab2 (Ngfi-A binding protein 2): Nab2<tm1b(EUCOMM)Hmgu>/Nab2<tm1b(EUCOMM)Hmgu>
- Kl (klotho): Kl<kl>/Kl<kl> PMID:12475907
- Add2 (adducin 2): Add2<tm1Llp>/Add2<tm1Llp> PMID:15728854
- Kalrn (kalirin, RhoGEF kinase): Kalrn<tm1.1Npl>/Kalrn<tm1.1Npl> PMID:19020030
- Tsc2 (TSC complex subunit 2): Tsc2<tm1Djk>/Tsc2<+> PMID:18568033

Further genes annotated to more specific terms (136):
Nlgn3 Tspan7 Adarb2 Matr3 Disc1 Ube2a Cacna2d1 Nsmf Cpeb3 Arx Pogz hipr Cyp21a1 Slc8a2 Npsr1 Kif4 Tmem108 Il1r1 Fgf13 Ftsj1 Kif17 Cacnb3 Nexmif Scn1a Klf9
Myt1l Gria1 Zfp804a Ppp1r2 Kcnab2 Hmbox1 Ms4a4a Kcnt2 Wwc1 Phf8 Rnf19a Nrep Plaat5 Gabbr2 Ksr1 Lrrn4 Marchf3 Cartpt Ctnnb1 Caskin1 Eif4g1 Prkab1 Upf3b Gpr85 Fabp7
Ythdf1 Btbd9 Chrna2 Kcnt1 Rnf103 Dipk1c Serac1 Sorbs2 Rps23rg1 Insyn1 Kansl1 Camk4 Shisa7 Babam1 Pgap4 Ap4e1 Ccdc88a Kcnip3 Grin2a Gpr75 Comt Itm2b Gabra2 Carf Bud13
Sp4 Slc25a18 Nlgn2 Itsn1 Aadacl4 Spire1 Rasgrp3 Gmppa Stx1a Atrx Chrm3 Tmem225 Mmp9 Esr2 C1ql3 Ubd Dele1 Rasgrf1 Tcf4 Cpne6 Homer1 Slc6a8 Hspa4 Sox2 Efna3
Tmem35a Cdc14b Nbea Grn Tubg1 Crbn Tsx Nrn1 Phf6 Pgbd5 Git1 Zic2 Kmt2d C3 Shank3 Gatad2b Slc2a1 Tmtc2 Camk2b Zdhhc5 Cdkl5 Lrrtm1 Uhrf2 Gnpat Gabrb3
Fuca1 Lrfn2 Trpv1 Atp1a3 Ehmt1 Hdac2 Kdm5c Bbs4 Cacna1c Ubl7 Ubqln4
